Set: T-helper Cell Differentiation (GO:0042093)
Species: Homo sapiens
Database: Enrichr library GO Biological Process 2026
Set type: genes annotated to a Gene Ontology biological process
Resource: http://www.geneontology.org/

Genes (42):
- PSMA3 (proteasome 20S subunit alpha 3)
- PTGER4 (prostaglandin E receptor 4)
- TMEM98 (transmembrane protein 98)
- IL18 (interleukin 18)
- TBK1 (TANK binding kinase 1)
- PDP2 (pyruvate dehydrogenase phosphatase catalytic subunit 2)
- ICOS (inducible T cell costimulator)
- PSMB10 (proteasome 20S subunit beta 10)
- PSMB1 (proteasome 20S subunit beta 1)
- PSMB4 (proteasome 20S subunit beta 4)
- IL10 (interleukin 10)
- IL18RAP (interleukin 18 receptor accessory protein)
- IL21 (interleukin 21)
- PSMA5 (proteasome 20S subunit alpha 5)
- BATF (basic leucine zipper ATF-like transcription factor)
- CRACR2A (calcium release activated channel regulator 2A)
- IL18R1 (interleukin 18 receptor 1)
- MYB (MYB proto-oncogene, transcription factor)
- GATA3 (GATA binding protein 3)
- ZFPM1 (zinc finger protein, FOG family member 1)
- PSMA4 (proteasome 20S subunit alpha 4)
- PSMA7 (proteasome 20S subunit alpha 7)
- GPR183 (G protein-coupled receptor 183)
- MEN1 (menin 1)
- PSMB9 (proteasome 20S subunit beta 9)
- LEF1 (lymphoid enhancer binding factor 1)
- RORC (RAR related orphan receptor C)
- PSMB2 (proteasome 20S subunit beta 2)
- PIK3R1 (phosphoinositide-3-kinase regulatory subunit 1)
- PSMA6 (proteasome 20S subunit alpha 6)
- HMGB1 (high mobility group box 1)
- ICOSLG (inducible T cell costimulator ligand)
- ATP7A (ATPase copper transporting alpha)
- IL12B (interleukin 12B)
- PSMB8 (proteasome 20S subunit beta 8)
- PSMA2 (proteasome 20S subunit alpha 2)
- FOXP1 (forkhead box P1)
- PSMB3 (proteasome 20S subunit beta 3)
- IL6 (interleukin 6)
- PSMA1 (proteasome 20S subunit alpha 1)
- STAT4 (signal transducer and activator of transcription 4)
- KMT2A (lysine methyltransferase 2A)
